Organism: Mus musculus
Source: MSigDB 2026.2.Mm, Mammalian Phenotype Ontology

Members (30):
- Slitrk4 (SLIT and NTRK-like family, member 4)
- Cdh2 (cadherin 2)
- Cul4a (cullin 4A)
- Lrrtm1 (leucine rich repeat transmembrane neuronal 1)
- Actmap (actin maturation protease)
- Dtnbp1 (dystrobrevin binding protein 1)
- Gabra5 (gamma-aminobutyric acid type A receptor subunit alpha 5)
- Tulp4 (TUB like protein 4)
- Emd (emerin)
- Pald1 (phosphatase domain containing, paladin 1)
- Gabra2 (gamma-aminobutyric acid type A receptor subunit alpha 2)
- Tmem132e (transmembrane protein 132E)
- Kctd12 (potassium channel tetramerisation domain containing 12)
- Copz1 (coatomer protein complex, subunit zeta 1)
- Slc10a5 (solute carrier family 10 (sodium/bile acid cotransporter family), member 5)
- Comt (catechol-O-methyltransferase)
- Spire1 (spire type actin nucleation factor 1)
- Tasor (transcription activation suppressor)
- Asb7 (ankyrin repeat and SOCS box-containing 7)
- Caskin1 (CASK interacting protein 1)
- Ubqln4 (ubiquilin 4)
- Btbd9 (BTB domain containing 9)
- Arid1b (AT-rich interaction domain 1B)
- Nsg2 (neuron specific gene family member 2)
- Tent5a (terminal nucleotidyltransferase 5A)
- Cacna1c (calcium channel, voltage-dependent, L type, alpha 1C subunit)
- Sla2 (Src-like-adaptor 2)
- Shank3 (SH3 and multiple ankyrin repeat domains 3)
- Cyfip1 (cytoplasmic FMR1 interacting protein 1)
- Dnmt3a (DNA methyltransferase 3A)

Gene list: MP_ENHANCED_CUED_CONDITIONING_BEHAVIOR
increase in the ability of an animal to learn and remember an association between an aversive experience (the unconditioned stimulus (US), usually a shock) and a neutral stimulus (the conditioned stimulus (CS), usually an auditory cue or light flash)
Exact source: MP:0009455
